# Nephropathy familial with hyperuricemia

Organism: Homo sapiens
Source: Enrichr library Rare Diseases AutoRIF Gene Lists
Set type: genes associated with a disease
Resource: https://amp.pharm.mssm.edu/geneshot/

Genes (83):
ABCG2 ACE ADIPOR1 ANKH APRT BCR CAD CARMIL1 CASP1 CASP3 CASP8 CD40 CLDN16 CRP CXCL12 DBP DCT EGF EGFR ENDOU F2 F3 FADD FAS FAU
GAST GCK GCKR GPI HMGB1 HNF1B HPRT1 IL1B INS IRAK1 IRAK2 ITCH KCNJ1 KIF3A KIT MBP MSN MTOR MUC1 MYD88 NFKBIA NLRP3 NPHP1 NPHP3 NPHP4
OAT PAX2 PDZK1 PDZK1IP1 PKD1 PKD2 PKHD1 POU2F1 RELA REN RHO RIPK3 S1PR1 SLC12A1 SLC16A9 SLC17A1 SLC17A3 SLC22A12 SLC22A2 SLC22A4 SLC22A5 SLC22A6 SLC2A9 SLC8A1 SPHK1
SREBF2 TG TLR4 TNF TYR UMOD VIP XDH
